Gene group: Translocase of outer mitochondrial membrane complex (TOMM)
Species: Drosophila melanogaster
Database: FlyBase gene groups
Identifier: FBgg0001900
Parent terms: subgroup of Translocase of outer mitochondrial membrane complex subunits (TOMM-C)

Members (7):
Tom7, Tom70, mge, CG34200, Tom40, CG32267, Tom20
